GO term: negative regulation of apoptotic signaling pathway
Species: Xenopus tropicalis
Database: Gene Ontology annotations
Description: Any process that stops, prevents or reduces the frequency, rate or extent of apoptotic signaling pathway.
Identifier: GO:2001234
Synonyms: negative regulation of apoptotic signalling pathway
Parent terms: is a negative regulation of signal transduction; is a negative regulation of apoptotic process; is a regulation of apoptotic signaling pathway
Regulates: negatively regulates apoptotic signaling pathway
Child terms with annotated genes: negative regulation of mitochondrial outer membrane permeabilization involved in apoptotic signaling pathway (2); negative regulation of extrinsic apoptotic signaling pathway (14); negative regulation of intrinsic apoptotic signaling pathway (10)
Aspect: biological process
Evidence codes: IBA biological aspect of ancestor

Genes annotated directly (1):
- tmbim6 (transmembrane BAX inhibitor motif containing 6): involved in, IBA

Further genes annotated to more specific terms (25):
mpv17l, rnf34, lgals3, LOC116406955, eya2, nme5, faim2, ddias, LOC100485206, eya1, slc35f6, bcl2l12, eya3, triap1, eya4, src, grina, tmbim1, syvn1, faim, hyou1, uri1, LOC100496148, rffl, herpud1
